Pathway: glutathione synthase deficiency pathway
Species: Homo sapiens
Database: Rat Genome Database Pathway Ontology annotations
Description: A condition resulting from alterations in the glutathione biosynthesis pathway.
Identifier: PW:0002019
Synonyms: pyroglutamic aciduria pathway
Parent terms: is a inborn error of amino acid metabolism pathway
Evidence codes: EXP inferred from experiment

Genes annotated directly: EXP from SMPDB (11):
- ANPEP (alanyl aminopeptidase, membrane)
- CASP7 (caspase 7)
- GCLC (glutamate-cysteine ligase catalytic subunit)
- GCLM (glutamate-cysteine ligase modifier subunit)
- GGCT (gamma-glutamylcyclotransferase)
- GGT6 (gamma-glutamyltransferase 6)
- GPX1 (glutathione peroxidase 1)
- GSR (glutathione-disulfide reductase)
- GSS (glutathione synthetase)
- GSTO2 (glutathione S-transferase omega 2)
- OPLAH (5-oxoprolinase, ATP-hydrolysing)
